Organism: Gallus gallus
Source: Gene Ontology annotations
Aspect: molecular function
Evidence codes: IEA electronic annotation

Genes annotated directly (1):
- CYP1B1 (cytochrome P450 family 1 subfamily B member 1): enables, IEA

GO term: estrogen 16-alpha-hydroxylase activity
Catalysis of the reaction: estrogen + reduced [NADPH--hemoprotein reductase] + O2 = 16-alpha-hydroxyestrogen + oxidized [NADPH--hemoprotein reductase] + H2O.
Identifier: GO:0101020
Synonyms: oestrogen 16-alpha-hydroxylase activity
Parent terms: is a steroid hydroxylase activity; is a oxidoreductase activity, acting on paired donors, with incorporation or reduction of molecular oxygen, reduced flavin or flavoprotein as one donor, and incorporation of one atom of oxygen
